# SLC29A3

Organism: Homo sapiens
Source: miEAA, NPInter mature

microRNAs (27):
- hsa-miR-7-2-3p
- hsa-miR-140-3p
- hsa-miR-1297
- hsa-miR-762
- hsa-miR-3130-3p
- hsa-miR-96-5p
- hsa-miR-449b-3p
- hsa-miR-186-3p
- hsa-miR-744-3p
- hsa-miR-3180-3p
- hsa-miR-185-3p
- hsa-miR-16-2-3p
- hsa-miR-26a-2-3p
- hsa-miR-26b-3p
- hsa-miR-4300
- hsa-miR-1271-3p
- hsa-miR-34a-3p
- hsa-miR-1225-3p
- hsa-miR-182-3p
- hsa-miR-212-5p
- hsa-miR-181b-3p
- hsa-miR-920
- hsa-miR-5590-3p
- hsa-miR-449a
- hsa-miR-298
- hsa-miR-142-3p
- hsa-miR-34c-5p
